positive regulation of cytoplasmic translational initiation
Gallus gallus, Gene Ontology annotations

Any process that activates or increases the frequency, rate or extent of cytoplasmic translational initiation.

Identifier: GO:1904690
Synonyms: up regulation of cytoplasmic translational initiation; up-regulation of cytoplasmic translational initiation; upregulation of cytoplasmic translational initiation
Parent terms: is a positive regulation of translational initiation; is a regulation of cytoplasmic translational initiation
Regulates: positively regulates cytoplasmic translational initiation
Child terms with annotated genes: positive regulation of cap-dependent translational initiation (2); positive regulation of cap-independent translational initiation (2)
Aspect: biological process
Evidence codes: IBA biological aspect of ancestor; IEA electronic annotation

Genes annotated directly (1):
- SH3BGRL (SH3 domain binding glutamate rich protein like): involved in, IBA; IEA

Further genes annotated to more specific terms (4):
LOC101750560, METTL3, PKP1, YTHDF2
